Organism: Mus musculus
Source: miEAA, miRWalk GO mature

microRNAs (31):
mmu-let-7b-5p, mmu-miR-122-5p, mmu-mir-132, mmu-miR-132-3p, mmu-miR-136-5p, mmu-miR-149-5p, mmu-miR-15a-5p, mmu-miR-17-5p, mmu-miR-181a-5p, mmu-miR-18a-5p, mmu-miR-19b-3p, mmu-miR-205-5p, mmu-miR-20a-5p, mmu-miR-214-3p, mmu-miR-216a-5p, mmu-miR-217-5p, mmu-miR-21a-5p, mmu-miR-223-3p, mmu-miR-24-3p, mmu-miR-26a-5p, mmu-miR-297a-5p, mmu-miR-301b-3p, mmu-miR-30e-5p, mmu-miR-324-3p, mmu-miR-340-5p,
mmu-miR-362-5p, mmu-miR-425-5p, mmu-miR-486a-5p, mmu-miR-758-3p, mmu-miR-7b-5p, mmu-miR-9-5p

microRNA set: GO0060291 long term synaptic potentiation
